# maternally-inherited spastic paraplegia

Organism: Homo sapiens
Source: GenCC gene-disease validity submissions

Genes (1):
- MT-ATP6 (mitochondrially encoded ATP synthase 6): supportive (mitochondrial, Orphanet) PMID:20656066

Identifier: MONDO:0017917
